# medial lobe of larval mushroom body

Organism: Drosophila melanogaster
Source: Alliance of Genome Resources curated wild-type expression

The medial lobe of the larval mushroom body. It is associated with appetitive memory (Eschbach et al., 2020).

Genes expressed here (6):
- ChAT (Choline acetyltransferase): (third instar larval stage, in situ reporter) PMID:18205208
- Ddc (Dopa decarboxylase): (adult stage, in situ reporter) PMID:21206762
- dlg1 (discs large 1): (third instar larval stage, immunohistochemistry) PMID:18501681
- ey (eyeless): (first instar larval stage, immunohistochemistry) PMID:27455861
- sNPF (short neuropeptide F precursor): (third instar larval stage, immunohistochemistry) PMID:18205208
- VGlut (Vesicular glutamate transporter): (third instar larval stage, in situ reporter) PMID:18205208

Identifier: FBbt:00110188
Synonyms: horizontal lobe of larval mushroom body
Parent terms: is a mushroom body medial lobe; part of lobe system of larval mushroom body
